Organism: Homo sapiens
Source: Gene Ontology annotations
Aspect: biological process
Evidence codes: IMP mutant phenotype

Genes annotated directly (1):
- SCN4A (sodium voltage-gated channel alpha subunit 4): involved in, IMP PMID:12766226

GO term: regulation of skeletal muscle contraction by action potential
Any action potential process that regulates skeletal muscle contraction.
Identifier: GO:0100001
Parent terms: is a action potential; is a regulation of skeletal muscle contraction
